hereditary nonpolyposis colorectal cancer type 8
Drosophila melanogaster, Alliance of Genome Resources disease annotations

A Lynch syndrome that has material basis in heterozygous deletion of the 3' part of the EPCAM gene and intergenic regions adjacent to the MSH2 gene on chromosome 2p21. This results in transcriptional read-through and silencing of MSH2 in tissues expressing EPCAM.

Identifier: DOID:0070270
Synonyms: HNPCC8; LYNCH SYNDROME 8
Parent terms: is a chromosomal deletion syndrome; is a Lynch syndrome
Evidence codes: IEA electronic annotation

Associated genes (1):
- spel1 (spellchecker1): implicated via orthology, IEA based on MSH2 (Sce)
